Organism: Mus musculus
Source: miEAA, TransmiR Transcription factors precursor

microRNAs (2):
mmu-mir-101c, mmu-mir-5620

microRNA set: Smarcad1
